# lymphoma, b-cell; lymphoma, follicular; lymphoma, large b-cell, diffuse

Organism: Homo sapiens
Source: Harmonizome dataset GAD Gene-Disease Associations
Set type: disease
Association: gene-disease associations curated from genetic association studies
Measurement: genetic association by data aggregation from genome-wide association and other genetic association studies

disease cluster belonging to disease group cancer (Genetic Association Database)

Genes (21):
AICDA, BAX, BCL10, BCL2, BCL2A1, BCL2L1, BCL2L10, BCL2L11, BCL2L2, BCL6, BCL7A, BCL7C, C1QA, CCND1, LMO2, MYC, PIM1, RIPK1, RIPK2, TP53, TP53I3
